# IRL-2500

Organism: Homo sapiens
Source: DSigDB
Evidence: ChEMBL activity

Targets (3):
- CASP7 (caspase 7): Potency 15848.9 nM; Potency 31622.8 nM
- CYP2C19 (cytochrome P450 family 2 subfamily C member 19): Potency 10000.0 nM; AC50 10000.0 nM
- KAT2A (lysine acetyltransferase 2A): Potency 31622.8 nM
